# gmp metabolic process

Organism: Homo sapiens
Source: Harmonizome dataset GO Biological Process Annotations
Set type: biological process
Association: gene-biological process associations from curated gene annotations
Measurement: association by literature curation

The chemical reactions and pathways involving GMP, guanosine monophosphate. (Gene Ontology, GO_0046037)

Genes (9):
- IMPDH2 (inosine monophosphate dehydrogenase 2)
- PDE6B (phosphodiesterase 6B)
- HPRT1 (hypoxanthine phosphoribosyltransferase 1)
- GUK1 (guanylate kinase 1)
- IMPDH1 (inosine monophosphate dehydrogenase 1)
- GMPS (guanosine monophosphate synthase)
- GMPR2 (guanosine monophosphate reductase 2)
- PRTFDC1 (phosphoribosyl transferase domain containing 1)
- PDE6A (phosphodiesterase 6A)

Link: http://amigo.geneontology.org/amigo/term/GO:0046037
